Organism: Drosophila melanogaster
Source: Alliance of Genome Resources disease annotations
Evidence codes: IEA electronic annotation

Associated genes (6):
- CG32271 (uncharacterized protein): implicated via orthology, IEA based on Elane (Rno)
- CG33159 (uncharacterized protein): implicated via orthology, IEA based on Elane (Rno)
- hop (hopscotch): implicated via orthology, IEA based on JAK2 (Hsa), Jak2 (Mmu)
- Snmp1 (Sensory neuron membrane protein 1): marker via orthology, IEA based on CD36 (Hsa)
- Snmp2 (Sensory neuron membrane protein 2): marker via orthology, IEA based on CD36 (Hsa)
- sphe (spheroide): implicated via orthology, IEA based on Elane (Rno)

Disease: polycythemia vera
A myeloproliferative neoplasm characterized by erythroid hyperplasia, myeloid leukocytosis, thrombocytosis, and splenomegaly.
Identifier: DOID:8997
Synonyms: ACQUIRED POLYCYTHEMIA VERA; chronic erythremia; erythremia; erythremias; Osler-Vaquez disease; Osler-Vaquez syndrome
Parent terms: is a primary polycythemia; is a leukemia; is a myeloproliferative neoplasm
